muscle cell of abdominal 5 dorsal acute muscle 2
Drosophila melanogaster, FlyBase phenotype annotations (phenotypic class, or the anatomical structure affected)

Any muscle cell (FBbt:00005074) that is part of some abdominal 5 dorsal acute muscle 2 (FBbt:00058631).

Identifier: FBbt:00000821
Synonyms: A5 DA2 cell
Parent terms: is a muscle cell of A1-7 dorsal acute muscle 2; is a abdominal 5 dorsal acute muscle cell; part of abdominal 5 dorsal acute muscle 2

Genes whose perturbation gives this phenotype (1):
- numb (numb): numb<unspecified> PMID:9739121
